Organism: Homo sapiens
Source: Comparative Toxicogenomics Database

Therapeutic target genes (9):
- EGF (epidermal growth factor): PMID 21967610
- FGF2 (fibroblast growth factor 2): PMID 11842932
- LAMB3 (laminin subunit beta 3): PMID 15541073
- LTF (lactotransferrin): PMID 16640825
- CALCA (calcitonin related polypeptide alpha): PMID 18430544
- SPP1 (secreted phosphoprotein 1): PMID 9525990
- LUM (lumican): PMID 24367547
- LAMC2 (laminin subunit gamma 2): PMID 15541073
- LAMA3 (laminin subunit alpha 3): PMID 15541073

Marker or mechanism genes (9):
- CXCL1 (C-X-C motif chemokine ligand 1): PMID 21192278
- CXCL2 (C-X-C motif chemokine ligand 2): PMID 21192278
- GC (GC vitamin D binding protein): PMID 17852808
- HMOX1 (heme oxygenase 1): PMID 12649161
- ICAM1 (intercellular adhesion molecule 1): PMID 21192278
- IL6 (interleukin 6): PMID 21192278
- MMP8 (matrix metallopeptidase 8): PMID 11172683
- MPO (myeloperoxidase): PMID 21192278
- TNF (tumor necrosis factor): PMID 21192278

Disease: Wounds and Injuries
Identifier: MESH:D014947
